Set: Meningioma ORPHA:2495
Species: Homo sapiens
Database: Enrichr library Orphanet Augmented 2021
Set type: genes associated with a disease
Resource: http://www.orphadata.org/

Genes (110):
LLGL1 PPP2R5D WIZ GPS1 NACC1 FASN UBQLN4 MTA1 CAD ZBTB12 PSMD3 RAC3 FAAP100 SUFU ZC3H7B SH3GL1 NCLN SOX12 TELO2 SF3A2 LRFN4 TTLL12 SCAF1 TRAF7 EDC4
POLRMT ARHGDIA ZNF777 SLC4A2 CHTF18 SCRIB LMNB2 MLLT1 SIX5 DVL1 ZNF598 SMPD4 EEF2 CIZ1 PRKCSH FBXL19 U2AF2 NELFB SENP3 RNF40 MEX3D TMEM201 H2AX AKT1 PRRC2A
KLHL17 BAP1 TAF6 BOP1 ZNF282 CDK16 SPINDOC KHSRP INTS1 EIF4G1 HGH1 BTBD2 CEP131 LRRC45 NT5DC2 ATAD3A SAMD1 TRIM28 NF2 RECQL4 UBA1 PDGFB GANAB VARS1 WDR5
STRN4 POLD1 CDH24 SMO SLC25A1 MEN1 SMARCB1 PTPA HSF1 PRPF19 USP5 IRF2BP1 ZNF512B ABL1 MAZ TERT BAG6 TCF3 LONP1 CARM1 PELP1 ERF GIT1 ERCC2 AP3D1
CPSF1 MED24 SMARCE1 CLUH ZNF768 RABL6 PKN3 DVL2 SMARCD1 PIK3CA
